Organism: Mus musculus
Source: Gene Ontology annotations
Aspect: cellular component
Evidence codes: IDA direct assay

Genes annotated directly (6):
- Phc1 (polyhomeotic 1): located in, IDA PMID:15525528
- Rnf2 (ring finger protein 2): located in, IDA PMID:15525528
- Suz12 (SUZ12 polycomb repressive complex 2 subunit): located in, IDA PMID:15525528
- Pcgf2 (polycomb group ring finger 2): located in, IDA PMID:15525528
- Eed (embryonic ectoderm development): located in, IDA PMID:15525528
- Ring1 (ring finger protein 1): located in, IDA PMID:15525528

GO term: sex chromatin
Chromatin that is part of a sex chromosome.
Identifier: GO:0001739
Parent terms: is a heterochromatin; part of sex chromosome
